Organism: Drosophila melanogaster
Source: TransmiR v3, ChIP-seq

Level 1: binding at a predicted promoter (10):
dme-bantam, dme-mir-10404, dme-mir-2493, dme-mir-277, dme-mir-317, dme-mir-34, dme-mir-4968, dme-mir-7, dme-mir-9371, dme-mir-iab-4

Transcription factor: velo (veloren)
